Organism: Homo sapiens
Source: Human Phenotype Ontology gene annotations

Genes with this phenotype in their diseases (8):
- SCN1A (sodium voltage-gated channel alpha subunit 1): Familial or sporadic hemiplegic migraine (ORPHA:569, very rare)
- BSCL2 (BSCL2 lipid droplet biogenesis associated, seipin): Distal hereditary motor neuropathy type 5 (ORPHA:139536, frequent); hereditary spastic paraplegia 17 (OMIM:270685)
- REEP1 (receptor accessory protein 1): Distal hereditary motor neuropathy type 5 (ORPHA:139536, frequent)
- CACNA1A (calcium voltage-gated channel subunit alpha1 A): Familial or sporadic hemiplegic migraine (ORPHA:569, very rare)
- ATP1A2 (ATPase Na+/K+ transporting subunit alpha 2): Familial or sporadic hemiplegic migraine (ORPHA:569, very rare)
- JAG1 (jagged canonical Notch ligand 1): Charcot-Marie-Tooth disease, axonal, Type 2HH (OMIM:619574, 2/8)
- PRRT2 (proline rich transmembrane protein 2): Familial or sporadic hemiplegic migraine (ORPHA:569, very rare)
- GARS1 (glycyl-tRNA synthetase 1): neuronopathy, distal hereditary motor, type 5A (OMIM:600794); Distal hereditary motor neuropathy type 5 (ORPHA:139536, frequent); Charcot-Marie-Tooth disease type 2D (OMIM:601472)

Phenotype: First dorsal interossei muscle weakness
Identifier: HP:0003392
Parent terms: is a Distal muscle weakness
